GO term: positive regulation of conjugation with cellular fusion
Species: Candida albicans SC5314
Database: Gene Ontology annotations
Description: Any process that increases the rate or frequency of conjugation with cellular fusion.
Identifier: GO:0031139
Synonyms: up regulation of conjugation with cellular fusion; up-regulation of conjugation with cellular fusion; upregulation of conjugation with cellular fusion
Parent terms: is a regulation of conjugation with cellular fusion; is a positive regulation of reproductive process
Regulates: positively regulates conjugation with cellular fusion
Child terms with annotated genes: mating pheromone secretion involved in positive regulation of conjugation with cellular fusion (1); positive regulation of mating projection assembly (4)
Aspect: biological process
Evidence codes: IEA electronic annotation

Genes annotated directly: acts upstream of or within, IEA (9):
- ASC1 (40S ribosomal protein RACK1)
- CAALFM_C112430WA (uncharacterized protein)
- KOG1 (ubiquitin-binding TORC1 subunit)
- RAS1 (Ras family GTPase)
- RIM15 (protein kinase)
- SKN7 (kinase-regulated stress-responsive transcription factor)
- SPT8
- STE11 (mitogen-activated protein kinase kinase kinase)
- YPK1

Further genes annotated to more specific terms (4):
BEM1, CDC24, CDC42, HST6
